cell activation
Gallus gallus, Gene Ontology annotations

A multicellular organismal process by which exposure to an activating factor such as a cellular or soluble ligand results in a change in the morphology or behavior of a cell.

Identifier: GO:0001775
Parent terms: is a cellular process; is a multicellular organismal process
Child terms with annotated genes: cell activation involved in immune response (59); egg activation (7); skeletal muscle satellite cell activation (2); platelet activation (22); keratinocyte activation (1); endothelial cell activation (5); leukocyte activation (226); glial cell activation (7); fibroblast activation (2)
Aspect: biological process
Evidence codes: IBA biological aspect of ancestor; IMP mutant phenotype; TAS traceable author statement

Genes annotated directly (3):
- CD24 (CD24 molecule): involved in, IBA
- TGFB3 (transforming growth factor beta 3): involved in, TAS PMID:8631497
- TGFBR2 (transforming growth factor beta receptor 2): involved in, IMP PMID:8631497

Further genes annotated to more specific terms (265):
LOC776018, LOC121113333, PRKCB, EMP2, USP44, LOC121113234, ADRA2C, A0A8V0XY91, PRF1, ENTPD7, RAG2, ENPP3, P2RY12, DCSTAMP, ATVR1, IRF4, IL15, CUL4A, STK39, ATF2, TPD52, IL18, CTPS1, MTOR, A0A8V0Z6S0,
LOC107049158, A0A8V0Y5K4, A0A8V0X6J6, PDP2, LFNG, HSPD1, MYB, LOC121106480, LOC121110778, CRTAM, CLU, CD276, ZP1, A0A8V0XU73, PLCB1, A0A8V0Z7M0, RAB44, TOX, PTPRC, PLXNA1, LEPR, KMT2A, PTPN6, LOC124416945, ADAM17,
SLA2, LOC107050724, CD4, SH2D2A, BLOC1S4, ZBTB46, ITK, A0A8V0X4K5, C1QA, FADD, SYK, LOC396098, TLR4, CD48, IL12B, DNASE1, TCIM, MSN, YLEC53, A0A8V0YIF6, KIT, PRMT5, ITPR3, SEMA6D, A0A8V0YZX3,
LAT2, PDCD5, RAP2B, SLC18A2, FGB, SCRIB, A0A8V0XS33, SMC4, SHH, YLEC50, GRB2, CHST4, RBX1, NFKBIZ, SH2D1A, EPHB2, GBF1, ITGB3, LOC100857817, OVOB, A0A8V0ZRJ7, STOML2, KIAA1841, LOC124417056, TUBB1,
YLEC46, A0A8V0X6W0, LOC101747821, ENTPD1, TNFSF8, A0A8V0X4T0, EDN2, WNK4, NOC4L, LOC121113327, A0A8V0X6W5, A0A8V0Z0H2, CNTF, P2RY1, CAMK4, DLL4, STX11, RAG1, A0A8V1A3Y0, DNASE1L3, NFIL3, GRP, AXL, RELA, NPR2,
LOC121106526, ZBTB7B, CATH1, STAT4, IL8L2, CD244, ZAP70, HYAL2, BLEC3, APP, ASCL2, DOCK2, RASA3, A0A8V0XYT6, JAG2, TREM2, BANK1, CD3D, SH2D6, IL10, LOC121106949, ZP2, CD40, LCK, ANXA1,
IL17RA, ADAM9, GNAI1, CD40LG, CLNK, A0A8V0Y5L9, YY2, PRR7, ZFP36L2, PLCZ1, F2, A0A8V0YZP4, GLI3, KMT2E, RSAD2, GPHRB, INFG, YLEC8, FGL1B, LOC100858177, RGCC, EOMES, PIK3R1, FGG, YLEC44,
TGFB2, SLC39A6, BLEC1, FERMT3, CD3E, A0A8V0XN35, A0A8V0Z0Z1, CD2, ADGRG3, TBX21, LOC423176, EPHB1, LOC121110775, A0A8V0X8L8, BATF3, FLT3, IFNW1, PECAM1, LMBR1L, CD74, NLRC3, IFNA3, FYN, CD81, SLC6A4,
LOC121106473, PCASP1, NBN, A0A8V0YZS7, LOC768614, MEGF10, CHD7, HDAC4, NHEJ1, IRF8, IKZF3, CXCR5, RHOH, VWF, TOP2B, CD38, VAMP7, FOXN1, A0A8V0YZN7, PHB2, A0A8V0XE51, OVOA, ADAM10, LOC107049168, A0A8V0YIQ0,
YLEC62, NR4A3, LOC107053324, ZNF131, RNF8, SBNO2, CD8A, PEAR1, CD79B, LOC107053306, A0A8V0XA14, FGA, IFNKL1, RABL3, A0A8V0YTA4, YLEC12, FOXP1, THEMIS, GATA3, IKZF1, PSEN1, CDH17, BCL6, CHGA, A0A8V0YZA1,
RAB7L1, LOC121113331, A0A8V0Z212, CATH2, JAK2, ADA, F2RL3, CD28, RASGRP1, TRAF2, LOC121113232, A0A8V0YZ20, MYH9, PIK3CD, A0A8V0YZX2
